GO term: regulation of heart morphogenesis
Species: Drosophila melanogaster
Database: Gene Ontology annotations
Description: Any process that modulates the frequency, rate or extent of heart morphogenesis.
Identifier: GO:2000826
Parent terms: is a regulation of animal organ morphogenesis
Regulates: regulates heart morphogenesis
Aspect: biological process
Evidence codes: IGI genetic interaction

Genes annotated directly (2):
- sd (scalloped): involved in, IGI with yki PMID:25650441
- rl (rolled): involved in, IGI with yki PMID:25650441
